Organism: Canis lupus familiaris
Source: Gene Ontology annotations
Aspect: biological process
Evidence codes: IBA biological aspect of ancestor; IEA electronic annotation

Genes annotated directly (2):
- SLC29A1 (solute carrier family 29 member 1): involved in, IEA
- SLC29A2 (solute carrier family 29 member 2): involved in, IBA; IEA

GO term: adenine transport
The directed movement of adenine, 6-aminopurine, into, out of or within a cell, or between cells, by means of some agent such as a transporter or pore.
Identifier: GO:0015853
Synonyms: adenine transmembrane transport
Parent terms: is a purine nucleobase transport
